Organism: Homo sapiens
Source: miEAA, miRPathDB GO Biological process mature

microRNAs (2):
- hsa-miR-143-3p
- hsa-miR-34a-5p

microRNA set: negative regulation of cytokine secretion involved in immune response
